Organism: Caenorhabditis elegans
Source: WormBase development annotations

Genes expressed at this stage: WBPaper00041930 (4):
apx-1 lag-2 lin-12 lin-31

Further genes annotated to more specific terms (1):
daf-42

Life stage: L2d-dauer molt Ce
The stage when an animal shifts from L2d larva to dauer larva. It includes the synthesis of new cuticle, cease of pharyngeal pumping during a lethargus stage, and the shed off of old cuticle.
Identifier: WBls:0000031
Parent terms: is a occurrent; is a C. elegans life stage occurring during larval stage; part of larva Ce
Child terms with annotated genes: L2d-dauer ecdysis Ce (1)
